Disease: GAPO syndrome
Species: Xenopus laevis
Database: Alliance of Genome Resources disease annotations
Description: A syndrome characterized by growth retardation, alopecia, pseudoanodontia and ocular manifestations that has material basis in homozygous or compound heterozygous mutation in the ANTXR1 gene on chromosome 2p13.3.
Identifier: DOID:0112249
Synonyms: GAPOS; growth delay-alopecia-pseudoanodontia-optic atrophy syndrome; Growth Retardation, Alopecia, Pseudoanodontia and Optic Atrophy; Odontotrichomelic Syndrome; tetramelic deficiencies, ectodermal dysplasia, deformed ears, and other abnormalities
Parent terms: is a autosomal recessive disease; is a anodontia; is a syndrome; is a Hereditary Optic Atrophies; is a Growth Disorders; is a alopecia
Evidence codes: IEA electronic annotation

Associated genes (2):
- antxr1.S (ANTXR cell adhesion molecule 1 S homeolog): implicated via orthology, IEA based on ANTXR1 (Hsa)
- antxr1.L (ANTXR cell adhesion molecule 1 L homeolog): implicated via orthology, IEA based on ANTXR1 (Hsa)
